Disease: heart conduction disease
Species: Rattus norvegicus
Database: Alliance of Genome Resources disease annotations
Description: A cardiovascular system disease that involves the heart's electrical conduction system.
Identifier: DOID:10273
Synonyms: conduction system disorder; heart rhythm disease
Parent terms: is a heart disease
Child terms with annotated genes: Brugada syndrome (10); short QT syndrome (5); atrioventricular block (2); sinoatrial node disease (9); atrial fibrillation (70); catecholaminergic polymorphic ventricular tachycardia (7); atrial standstill 1 (1); atrial standstill 2 (1); progressive familial heart block (2); Wolff-Parkinson-White syndrome (6)
Evidence codes: IEA electronic annotation

Associated genes (33):
- Cacna2d2 (calcium voltage-gated channel auxiliary subunit alpha2delta 2): implicated via orthology, IEA based on stj (Dme)
- Pygo2 (pygopus family PHD finger 2): implicated via orthology, IEA based on pygo (Dme)
- Kcnu1 (potassium calcium-activated channel subfamily U member 1): implicated via orthology, IEA based on slo (Dme)
- Cept1 (choline/ethanolamine phosphotransferase 1): implicated via orthology, IEA based on bbc (Dme)
- Pygo1 (pygopus family PHD finger 1): implicated via orthology, IEA based on pygo (Dme)
- Kcnk16 (potassium two pore domain channel subfamily K member 16): implicated via orthology, IEA based on Ork1 (Dme)
- Camk2b (calcium/calmodulin-dependent protein kinase II beta): implicated via orthology, IEA based on CaMKII (Dme)
- Kcnh2 (potassium voltage-gated channel subfamily H member 2): implicated via orthology, IEA based on sei (Dme)
- Chpt1 (choline phosphotransferase 1): implicated via orthology, IEA based on bbc (Dme)
- Kcnk18 (potassium two pore domain channel subfamily K member 18): implicated via orthology, IEA based on galene (Dme), sand (Dme)
- Cacna2d3 (calcium voltage-gated channel auxiliary subunit alpha2delta 3): implicated via orthology, IEA based on stj (Dme)
- Kcnk5 (potassium two pore domain channel subfamily K member 5): implicated via orthology, IEA based on Ork1 (Dme)
- Srebf2 (sterol regulatory element binding transcription factor 2): implicated via orthology, IEA based on SREBP (Dme)
- Kcnk4 (potassium two pore domain channel subfamily K member 4): implicated via orthology, IEA based on Ork1 (Dme)
- Slc6a2 (solute carrier family 6 member 2): implicated via orthology, IEA based on Slc6a2 (Mmu)
- Kcnk10 (potassium two pore domain channel subfamily K member 10): implicated via orthology, IEA based on Ork1 (Dme)
- Srebf1 (sterol regulatory element binding transcription factor 1): implicated via orthology, IEA based on SREBP (Dme)
- Kcnh7 (potassium voltage-gated channel subfamily H member 7): implicated via orthology, IEA based on sei (Dme)
- Phex (phosphate regulating endopeptidase X-linked): implicated via orthology, IEA based on Nep4 (Dme)
- Camk2a (calcium/calmodulin-dependent protein kinase II alpha): implicated via orthology, IEA based on CaMKII (Dme)
- Camk2g (calcium/calmodulin-dependent protein kinase II gamma): implicated via orthology, IEA based on CaMKII (Dme)
- Kcnk2 (potassium two pore domain channel subfamily K member 2): implicated via orthology, IEA based on Ork1 (Dme)
- Kcnh6 (potassium voltage-gated channel subfamily H member 6): implicated via orthology, IEA based on sei (Dme)
- Camk2d (calcium/calmodulin-dependent protein kinase II delta): implicated via orthology, IEA based on CaMKII (Dme)
- Etnk1 (ethanolamine kinase 1): implicated via orthology, IEA based on eas (Dme)
- Kcnma1 (potassium calcium-activated channel subfamily M alpha 1): implicated via orthology, IEA based on KCNMA1 (Hsa), slo (Dme)
- Etnk2 (ethanolamine kinase 2): implicated via orthology, IEA based on eas (Dme)
- Kcnq3 (potassium voltage-gated channel subfamily Q member 3): implicated via orthology, IEA based on KCNQ (Dme)
- Cacna2d4 (calcium voltage-gated channel auxiliary subunit alpha2delta 4): implicated via orthology, IEA based on stj (Dme)
- Kcnq5 (potassium voltage-gated channel subfamily Q member 5): implicated via orthology, IEA based on KCNQ (Dme)
- Kcnq2 (potassium voltage-gated channel subfamily Q member 2): implicated via orthology, IEA based on KCNQ (Dme)
- Pcyt2 (phosphate cytidylyltransferase 2, ethanolamine): implicated via orthology, IEA based on Pect (Dme)
- Mme (membrane metallo-endopeptidase): implicated via orthology, IEA based on Nep4 (Dme)

Further genes annotated to more specific terms (98):
- Abcc9 (ATP binding cassette subfamily C member 9)
- Ace (angiotensin I converting enzyme)
- Ager (advanced glycosylation end product-specific receptor)
- Agt (angiotensinogen)
- Agtr1a (angiotensin II receptor, type 1a)
- Agtr1b (angiotensin II receptor, type 1b)
- Agxt2 (alanine-glyoxylate aminotransferase 2)
- Alb (albumin)
- Ank2 (ankyrin 2)
- Apln (apelin)
- Bmpr1a (bone morphogenetic protein receptor type 1A)
- Cacna1c (calcium voltage-gated channel subunit alpha1 C)
- Cacna1d (calcium voltage-gated channel subunit alpha1 D)
- Cacnb2 (calcium voltage-gated channel auxiliary subunit beta 2)
- Calm1 (calmodulin 1)
- Calm3 (calmodulin 3)
- Cand2 (cullin-associated and neddylation-dissociated 2 (putative))
- Casq2 (calsequestrin 2)
- Cd36 (CD36 molecule)
- Cd40 (CD40 molecule)
- Cdkn1a (cyclin-dependent kinase inhibitor 1A)
- Crp (C-reactive protein)
- Edn1 (endothelin 1)
- Fkbp1b (FKBP prolyl isomerase 1B)
- Flt1 (Fms related receptor tyrosine kinase 1)
- Gata5 (GATA binding protein 5)
- Gja1 (gap junction protein, alpha 1)
- Gja5 (gap junction protein, alpha 5)
- Gnb2 (G protein subunit beta 2)
- Gp6 (glycoprotein 6)
- Gpd1l (glycerol-3-phosphate dehydrogenase 1 like)
- Gpd1l2 (glycerol-3-phosphate dehydrogenase 1 like 2)
- Gpx3 (glutathione peroxidase 3)
- Gsn (gelsolin)
- H19 (H19 imprinted maternally expressed transcript)
- Hcn1 (hyperpolarization-activated cyclic nucleotide-gated potassium channel 1)
- Hcn4 (hyperpolarization activated cyclic nucleotide-gated potassium channel 4)
- Hgf (hepatocyte growth factor)
- Hif1a (hypoxia inducible factor 1 subunit alpha)
- Il2 (interleukin 2)
- Il6 (interleukin 6)
- Isl1 (ISL LIM homeobox 1)
- Itgam (integrin subunit alpha M)
- Kcna5 (potassium voltage-gated channel subfamily A member 5)
- Kcnd3 (potassium voltage-gated channel subfamily D member 3)
- Kcne1 (potassium voltage-gated channel subfamily E regulatory subunit 1)
- Kcne2 (potassium voltage-gated channel subfamily E regulatory subunit 2)
- Kcne3 (potassium voltage-gated channel subfamily E regulatory subunit 3)
- Kcnj2 (potassium inwardly-rectifying channel, subfamily J, member 2)
- Kcnj5 (potassium inwardly-rectifying channel, subfamily J, member 5)
- Kcnq1 (potassium voltage-gated channel subfamily Q member 1)
- Lmna (lamin A/C)
- Map3k7 (mitogen activated protein kinase kinase kinase 7)
- Mir29a (microRNA 29a)
- Mir29b1 (microRNA 29b-1)
- Mmp1 (matrix metallopeptidase 1)
- Mmp1b (matrix metallopeptidase 1b (interstitial collagenase))
- Mmp2 (matrix metallopeptidase 2)
- Mmp3 (matrix metallopeptidase 3)
- Mmp9 (matrix metallopeptidase 9)
- Myh6 (myosin heavy chain 6)
- Myl4 (myosin, light chain 4)
- Nkx2-5 (NK2 homeobox 5)
- Nkx2-6 (NK2 homeobox 6)
- Nppa (natriuretic peptide A)
- Nup155 (nucleoporin 155)
- Ppbp (pro-platelet basic protein)
- Prkag1 (protein kinase AMP-activated non-catalytic subunit gamma 1)
- Prkag2 (protein kinase AMP-activated non-catalytic subunit gamma 2)
- Prkag3 (protein kinase AMP-activated non-catalytic subunit gamma 3)
- Ptgir (prostaglandin I2 receptor)
- Pth (parathyroid hormone)
- Rbm20 (RNA binding motif protein 20)
- Ren (renin)
- Robo1 (roundabout guidance receptor 1)
- Ryr2 (ryanodine receptor 2)
- Scn1b (sodium voltage-gated channel beta subunit 1)
- Scn2b (sodium voltage-gated channel beta subunit 2)
- Scn3b (sodium voltage-gated channel beta subunit 3)
- Scn5a (sodium voltage-gated channel alpha subunit 5)
- Serpine1 (serpin family E member 1)
- Slc4a3 (solute carrier family 4 member 3)
- Slc8a1 (solute carrier family 8 member A1)
- Slit2 (slit guidance ligand 2)
- Sod1 (superoxide dismutase 1)
- Tcf21 (transcription factor 21)
- Tecrl (trans-2,3-enoyl-CoA reductase-like)
- Tfpi (tissue factor pathway inhibitor)
- Tgfb1 (transforming growth factor, beta 1)
- Tlr2 (toll-like receptor 2)
- Tnf (tumor necrosis factor)
- Trdn (triadin)
- Trpm4 (transient receptor potential cation channel, subfamily M, member 4)
- Trpm7 (transient receptor potential cation channel, subfamily M, member 7)
- Ttn (titin)
- Vegfa (vascular endothelial growth factor A)
- Vwf (von Willebrand factor)
- Zfhx3 (zinc finger homeobox 3)
